F10-AS1
Homo sapiens, Enrichr library lncHUB lncRNA Co-Expression

Set type: genes whose expression correlates most with the named gene across public RNA-seq samples
Resource: https://amp.pharm.mssm.edu/lnchub/

Genes (100):
- A1BG (alpha-1-B glycoprotein)
- ABCG5 (ATP binding cassette subfamily G member 5)
- ABCG8 (ATP binding cassette subfamily G member 8)
- ADH1A (alcohol dehydrogenase 1A (class I), alpha polypeptide)
- ADH6 (alcohol dehydrogenase 6 (class V))
- AGMO (alkylglycerol monooxygenase)
- AGXT (alanine--glyoxylate aminotransferase)
- ALB (albumin)
- AMBP (alpha-1-microglobulin/bikunin precursor)
- ANG (angiogenin)
- ANGPTL3 (angiopoietin like 3)
- APOA5 (apolipoprotein A5)
- APOC1 (apolipoprotein C1)
- APOC2 (apolipoprotein C2)
- APOC3 (apolipoprotein C3)
- APOC4 (apolipoprotein C4)
- APOC4-APOC2 (APOC4-APOC2 readthrough (NMD candidate))
- APOH (apolipoprotein H)
- APOM (apolipoprotein M)
- ARG1 (arginase 1)
- ASGR1 (asialoglycoprotein receptor 1)
- ASGR2 (asialoglycoprotein receptor 2)
- ASPDH (aspartate dehydrogenase domain containing)
- C17orf100 (chromosome 17 open reading frame 100)
- C4BPB (complement component 4 binding protein beta)
- C8A (complement C8 alpha chain)
- C8B (complement C8 beta chain)
- C8G (complement C8 gamma chain)
- CA5A (carbonic anhydrase 5A)
- CCL16 (C-C motif chemokine ligand 16)
- CDO1 (cysteine dioxygenase type 1)
- CFHR1 (complement factor H related 1)
- CFHR2 (complement factor H related 2)
- CLDN14 (claudin 14)
- CLYBL (citramalyl-CoA lyase)
- CPB2 (carboxypeptidase B2)
- CPN2 (carboxypeptidase N subunit 2)
- CYP2D6 (cytochrome P450 family 2 subfamily D member 6 (gene/pseudogene))
- CYP8B1 (cytochrome P450 family 8 subfamily B member 1)
- DCXR (dicarbonyl and L-xylulose reductase)
- F10 (coagulation factor X)
- F11 (coagulation factor XI)
- F12 (coagulation factor XII)
- F13B (coagulation factor XIII B chain)
- F2 (coagulation factor II, thrombin)
- F7 (coagulation factor VII)
- FTCD (formimidoyltransferase cyclodeaminase)
- FUOM (fucose mutarotase)
- GALK1 (galactokinase 1)
- GAMT (guanidinoacetate N-methyltransferase)
- GCKR (glucokinase regulator)
- GLYCTK (glycerate kinase)
- GOLT1A (golgi transport 1A)
- HAAO (3-hydroxyanthranilate 3,4-dioxygenase)
- HAGH (hydroxyacylglutathione hydrolase)
- HAO1 (hydroxyacid oxidase 1)
- HJV (hemojuvelin BMP co-receptor)
- HPR (haptoglobin-related protein)
- HPX (hemopexin)
- HYAL1 (hyaluronidase 1)
- IL27 (interleukin 27)
- ITIH1 (inter-alpha-trypsin inhibitor heavy chain 1)
- ITIH3 (inter-alpha-trypsin inhibitor heavy chain 3)
- ITIH4 (inter-alpha-trypsin inhibitor heavy chain 4)
- KLKB1 (kallikrein B1)
- KNG1 (kininogen 1)
- MASP2 (MBL associated serine protease 2)
- MAT1A (methionine adenosyltransferase 1A)
- MLXIPL (MLX interacting protein like)
- MST1 (macrophage stimulating 1)
- NR1I3 (nuclear receptor subfamily 1 group I member 3)
- NUDT7 (nudix hydrolase 7)
- OTC (ornithine transcarbamylase)
- PCK2 (phosphoenolpyruvate carboxykinase 2, mitochondrial)
- PCYT2 (phosphate cytidylyltransferase 2, ethanolamine)
- PIPOX (pipecolic acid and sarcosine oxidase)
- PLA2G12B (phospholipase A2 group XIIB)
- PLG (plasminogen)
- PON1 (paraoxonase 1)
- PRAP1 (proline rich acidic protein 1)
- PROC (protein C, inactivator of coagulation factors Va and VIIIa)
- PROZ (protein Z, vitamin K dependent plasma glycoprotein)
- PXMP2 (peroxisomal membrane protein 2)
- RBP4 (retinol binding protein 4)
- RGN (regucalcin)
- RIDA (reactive intermediate imine deaminase A)
- SARDH (sarcosine dehydrogenase)
- SERPINA10 (serpin family A member 10)
- SERPINA4 (serpin family A member 4)
- SERPINC1 (serpin family C member 1)
- SERPIND1 (serpin family D member 1)
- SERPINF2 (serpin family F member 2)
- SLC27A5 (solute carrier family 27 member 5)
- SLC2A2 (solute carrier family 2 member 2)
- SLC38A3 (solute carrier family 38 member 3)
- SMLR1 (small leucine rich protein 1)
- TEX56P (testis expressed 56, pseudogene)
- TFR2 (transferrin receptor 2)
- THPO (thrombopoietin)
- UPB1 (beta-ureidopropionase 1)
